# decreased glycogen catabolism rate

Organism: Mus musculus
Source: Mouse Genome Informatics, Mammalian Phenotype annotations of single-gene genotypes

decreased breakdown of this highly branched polysaccharide composed of glucose subunits; glycogen is the major carbohydrate storage form in the body

Genes whose perturbation gives this phenotype (9):
- Cebpb (CCAAT/enhancer binding protein beta): Cebpb<tm1Vpo>/Cebpb<tm1Vpo> PMID:9916132
- Gbe1 (1,4-alpha-glucan branching enzyme 1): Gbe1<tm1Hoa>/Gbe1<tm1Hoa> PMID:21856731
- Gys2 (glycogen synthase 2): Gys2<tm1.1Arte>/Gys2<+> PMID:23990365; Gys2<tm1.1Arte>/Gys2<tm1.1Arte> PMID:23990365
- Hmgb1 (high mobility group box 1): Hmgb1<tm1Meb>/Hmgb1<tm1Meb> PMID:10391216
- Mgam (maltase-glucoamylase): Mgam<tm1Lex>/Mgam<tm1Lex> PMID:19193815
- Nhlrc1 (NHL repeat containing 1): Nhlrc1<tm1Bmin>/Nhlrc1<tm1Bmin> PMID:21077101
- Phkb (phosphorylase kinase beta): Phkb<em1(IMPC)J>/Phkb<+> PMID:36077341
- Pitpna (phosphatidylinositol transfer protein, alpha): Pitpna<tm1Vab>/Pitpna<tm1Vab> PMID:12788952; Pitpna<Gt(OST1152)Lex>/Pitpna<Gt(OST1152)Lex> PMID:12788952
- Prkab2 (protein kinase, AMP-activated, beta 2 non-catalytic subunit): Prkab2<Gt(AL0483)Wtsi>/Prkab2<Gt(AL0483)Wtsi> PMID:22586267

Identifier: MP:0002715
Synonyms: decreased glycogenolysis
Parent terms: is a abnormal glycogen catabolism
